Pathway: BIOCARTA_IL2RB_PATHWAY
Species: Homo sapiens
Database: MSigDB C2, Enrichment Map gene sets

Genes (31):
BAD, BCL2, CBL, CRKL, FASLG, FOS, GRB2, HRAS, IKZF3, IL2RA, IL2RB, IL2RG, IRS1, JAK1, JAK3, MAPK1, MAPK3, MYC, NMI, PIK3CA, PIK3R1, PPIA, PTPN6, RAF1, RPS6KB1,
SHC1, SOCS1, SOCS3, SOS1, STAT5B, SYK
